Organism: Canis lupus familiaris
Source: Gene Ontology annotations
Aspect: biological process
Evidence codes: IBA biological aspect of ancestor; IEA electronic annotation; ISS sequence or structural similarity

Genes annotated directly (4):
- LTV1 (LTV1 ribosome biogenesis factor): involved in, IEA; IBA
- RPS11 (ribosomal protein S11): involved in, IEA; ISS
- RPS17 (ribosomal protein S17): involved in, ISS
- WDR46 (WD repeat domain 46): involved in, ISS; IEA

Genes annotated directly: involved in, IEA (41):
- UTP20
- UTP3
- RPS4X (ribosomal protein S4 X-linked)
- RRP9
- RPS13 (ribosomal protein S13)
- FBL (fibrillarin)
- WDR3 (WD repeat domain 3)
- UTP11
- A0A8I3MWI6
- NOC4L (nucleolar complex associated 4 homolog)
- NOP56 (NOP56 ribonucleoprotein)
- NOP58 (NOP58 ribonucleoprotein)
- NAT10 (N-acetyltransferase 10)
- A0A8I3PQH9
- RPS27 (ribosomal protein S27)
- A0A8I3S4W9
- RPS25 (ribosomal protein S25)
- RPS16 (ribosomal protein S16)
- RPS28 (ribosomal protein S28)
- EXOSC10 (exosome component 10)
- LOC119867648 (rRNA-processing protein FCF1 homolog)
- UTP4
- A0A8I3Q8V1
- HEATR1 (HEAT repeat containing 1)
- AK6 (adenylate kinase 6)
- FCF1 (FCF1 rRNA-processing protein)
- METTL17 (methyltransferase like 17)
- DHX37 (DEAH-box helicase 37)
- RIOK1 (RIO kinase 1)
- PNO1 (partner of NOB1 homolog)
- RCL1 (RNA terminal phosphate cyclase like 1)
- WDR43 (WD repeat domain 43)
- DNTTIP2 (deoxynucleotidyltransferase terminal interacting protein 2)
- RPS7 (ribosomal protein S7)
- FSAF1
- AATF (apoptosis antagonizing transcription factor)
- NOB1 (NIN1 (RPN12) binding protein 1 homolog)
- NPM1 (nucleophosmin 1)
- NGDN (neuroguidin)
- BMS1 (BMS1 ribosome biogenesis factor)
- EMG1 (EMG1 N1-specific pseudouridine methyltransferase)

Genes annotated directly: involved in, IBA; IEA (10):
RPS9 SURF6 NOM1 IMP4 WDR36 RPS12 IMP3 A0A8I3NQX9 A0A8I3PA33 A0A8I3Q0X3

Further genes annotated to more specific terms (52):
A0A8I3MSN1, A0A8I3NGL6, A0A8I3P308, A0A8I3P6U7, A0A8I3PC64, A0A8I3PI52, A0A8I3PP26, A0A8I3PQX4, A0A8I3PXJ2, ABT1, DCAF13, DDX52, ERAL1, KRI1, LOC100856351, LOC100856611, LOC106559170, LOC119866623, LOC609886, LOC610048, LSM6, MCAT, NOA1, NOL10, NOL11,
NOP14, NOP9, PDCD11, POP1, PRKDC, PWP2, RBFA, RIOK2, RIOK3, RPP40, RPS14, RPS15, RPS19, RPS21, RPSA, RRP7, RRS1, SLX9, SRFBP1, TBL3, TFB1M, TRMT112, TSR3, UTP23, UTP25,
UTP6, XRCC5

GO term: ribosomal small subunit biogenesis
A cellular process that results in the biosynthesis of constituent macromolecules, assembly, and arrangement of constituent parts of a small ribosomal subunit; includes transport to the sites of protein synthesis.
Identifier: GO:0042274
Synonyms: ribosomal small subunit biogenesis and assembly
Parent terms: is a ribonucleoprotein complex biogenesis; part of ribosome biogenesis
Child terms with annotated genes: ribosomal small subunit assembly (23); maturation of SSU-rRNA (59)
